XRCC5 (Homo sapiens): relations recorded in MSigDB transcription factor motif sets

XRCC5 has its expression controlled by HNF4A; LEF1; SP1.